Curated Gene Ontology annotations of one organism (part 9 of 13)
Evidence codes: EXP inferred from experiment; IDA direct assay; IEP expression pattern; IMP mutant phenotype; ISS sequence or structural similarity; NAS non-traceable author statement; ND no data; TAS traceable author statement

glutathione binding (molecular function, GO:0043295)
- PTGES: enables, ISS
- GSS: enables, ISS
- PTGES2: enables, IDA PMID:23426368; enables, IDA PMID:17585783

glutathione peroxidase activity (molecular function, GO:0004602)
- PTGES: enables, ISS

glutathione synthase activity (molecular function, GO:0004363)
- GSS: enables, ISS

glutathione transferase activity (molecular function, GO:0004364)
- PTGES: enables, ISS
- GSTM1: enables, ISS
- GSTM2: enables, ISS

glycerate kinase activity (molecular function, GO:0008887)
- GLYCTK: enables, ISS

glycerol channel activity (molecular function, GO:0015254)
- AQP7: enables, ISS

glycerol-3-phosphate dehydrogenase (quinone) activity (molecular function, GO:0004368)
- GPD2 (Glycerol-3-phosphate dehydrogenase, mitochondrial): enables, ISS

glycerophospholipase activity (molecular function, GO:0004620)
- ABHD12: enables, ISS
- ABHD16A: enables, ISS

glycine amidinotransferase activity (molecular function, GO:0015068)
- GATM: enables, ISS

glycine oxidase activity (molecular function, GO:0043799)
- DAO: enables, ISS

glycine transmembrane transporter activity (molecular function, GO:0015187)
- SLC32A1: enables, ISS

glycine:proton antiporter activity (molecular function, GO:0140799)
- SLC32A1: enables, ISS

glycogen phosphorylase activity (molecular function, GO:0008184)
- PYGM: enables, ISS

glycolipid binding (molecular function, GO:0051861)
- CLN3: enables, ISS

glycosyltransferase activity (molecular function, GO:0016757)
- GALNTL5: NOT enables, ISS

growth factor activity (molecular function, GO:0008083)
- IL11 (Interleukin-11): enables, ISS PMID:2145578
- Q95K97: enables, ISS

guanine phosphoribosyltransferase activity (molecular function, GO:0052657)
- HPRT1: enables, ISS

guanyl-nucleotide exchange factor activity (molecular function, GO:0005085)
- HPS1: contributes to, ISS
- RIC8A: enables, ISS
- EIF2B3: enables, ISS PMID:27023709; contributes to, ISS
- EIF2B1: enables, ISS PMID:27023709; contributes to, ISS
- MON1A (Vacuolar fusion protein MON1 homolog A): enables, ISS

heme binding (molecular function, GO:0020037)
- CYP17A1: enables, ISS
- PTGES2: enables, IDA PMID:23426368; enables, IDA PMID:17585783
- TBXAS1: enables, ISS
- CYP2E1: enables, ISS
- CYP1A2: enables, ISS
- CYP51A1: enables, ISS
- CYP11A1: enables, ISS

heparan sulfate proteoglycan binding (molecular function, GO:0043395)
- APOE: enables, ISS

heparin binding (molecular function, GO:0008201)
- Q95K97: enables, ISS
- RTN4R: enables, ISS
- APOE: enables, ISS

histone H2A deubiquitinase activity (molecular function, GO:0140950)
- USP16: enables, ISS

histone H3K14 ubiquitin ligase activity (molecular function, GO:0140851)
- G2E3: enables, ISS

histone H3K14ub reader activity (molecular function, GO:0140258)
- SUV39H2: enables, ISS

histone H3K18 deacetylase activity, NAD-dependent (molecular function, GO:0097372)
- SIRT6: enables, ISS

histone H3K27 methyltransferase activity (molecular function, GO:0046976)
- EZH2: enables, ISS

histone H3K27 trimethyltransferase activity (molecular function, GO:0140951)
- EZH2: enables, ISS

histone H3K56 deacetylase activity, NAD-dependent (molecular function, GO:0140765)
- SIRT6: enables, IDA PMID:30135584

histone H3K9 deacetylase activity, NAD-dependent (molecular function, GO:0046969)
- SIRT6: enables, ISS

histone H3K9me2 methyltransferase activity (molecular function, GO:0140947)
- SUV39H2: enables, ISS

histone H4 reader activity (molecular function, GO:0140008)
- BRDT: enables, ISS

histone H4K16 deacetylase activity, NAD-dependent (molecular function, GO:0046970)
- SIRT2: enables, ISS

histone H4R3 methyltransferase activity (molecular function, GO:0044020)
- PRMT5: enables, ISS

histone acetyltransferase activity (molecular function, GO:0004402)
- KAT6B: enables, ISS

histone benzoyllysine debenzoylase activity (molecular function, GO:0140228)
- SIRT2: enables, ISS

histone binding (molecular function, GO:0042393)
- DNAJC2: enables, ISS
- USP16: enables, ISS
- TBL1X: enables, ISS

histone deacetylase activity (molecular function, GO:0004407)
- HDAC11: enables, TAS PMID:12711221
- SIRT2: enables, ISS

histone methacryllysine demethacrylase activity (molecular function, GO:0140219)
- SIRT2: enables, ISS

hormone activity (molecular function, GO:0005179)
- BGLAP: enables, ISS
- GDF15: enables, ISS
- PTH: enables, ISS

hormone binding (molecular function, GO:0042562)
- ABHD2: enables, ISS

hyalurononglucosaminidase activity (molecular function, GO:0004415)
- G7NXS8: enables, ISS

hydroperoxy icosatetraenoate dehydratase activity (molecular function, GO:0106256)
- TBXAS1: enables, ISS

hydroxyacylglutathione hydrolase activity (molecular function, GO:0004416)
- HAGH (Hydroxyacylglutathione hydrolase, mitochondrial): enables, ISS

hydroxymethylglutaryl-CoA lyase activity (molecular function, GO:0004419)
- HMGCL: enables, ISS

hypoxanthine phosphoribosyltransferase activity (molecular function, GO:0004422)
- HPRT1: enables, ISS

identical protein binding (molecular function, GO:0042802)
- MMUT: enables, ISS
- G7PB17: enables, ISS
- ATL1: enables, ISS
- SNCA: enables, ISS
- ACADVL: enables, ISS
- PTGES2: enables, IDA PMID:15854652
- MUL1: enables, ISS
- MLC1: enables, ISS
- HPRT1: enables, ISS
- DEFB1: enables, ISS
- SLC25A13: enables, ISS
- MSTN: enables, ISS
- APOE: enables, ISS
- TOR1A: enables, ISS
- CS: enables, ISS

inorganic diphosphate phosphatase activity (molecular function, GO:0004427)
- PPA1: enables, ISS

inositol-1,3,4-trisphosphate 4-phosphatase activity (molecular function, GO:0017161)
- INPP4B (Type II inositol 3,4-bisphosphate 4-phosphatase): enables, ISS

inositol-3,4-bisphosphate 4-phosphatase activity (molecular function, GO:0052828)
- INPP4B: enables, ISS

inositol-3-phosphate synthase activity (molecular function, GO:0004512)
- ISYNA1 (Inositol-3-phosphate synthase 1): enables, ISS

insulin-like growth factor binding (molecular function, GO:0005520)
- G7P9I7 (Tyrosine-protein kinase receptor): enables, ISS

integrin binding (molecular function, GO:0005178)
- IL1B: enables, ISS

interleukin-15 receptor activity (molecular function, GO:0042010)
- IL2RB: enables, ISS

interleukin-2 binding (molecular function, GO:0019976)
- IL2RB: enables, ISS

interleukin-2 receptor activity (molecular function, GO:0004911)
- IL2RB: enables, ISS

intracellularly ATP-gated chloride channel activity (molecular function, GO:0005260)
- CFTR: enables, ISS

intracellularly calcium-gated chloride channel activity (molecular function, GO:0005229)
- BEST1: enables, ISS

intracellularly phosphatidylinositol-3,5-bisphosphate-gated monatomic cation channel activity (molecular function, GO:0097682)
- MCOLN1: enables, ISS

ion channel inhibitor activity (molecular function, GO:0008200)
- TMC7: enables, ISS

iron chaperone activity (molecular function, GO:0034986)
- DPH3: enables, ISS

iron ion binding (molecular function, GO:0005506)
- ALKBH8: enables, ISS
- AOX2: enables, ISS

iron ion transmembrane transporter activity (molecular function, GO:0005381)
- MCOLN1: enables, ISS

isocitrate dehydrogenase (NAD+) activity (molecular function, GO:0004449)
- IDH3G: enables, ISS
- IDH3A (Isocitrate dehydrogenase [NAD] subunit alpha, mitochondrial): enables, ISS

isocitrate dehydrogenase (NADP+) activity (molecular function, GO:0004450)
- IDH2: enables, ISS

isoleucine-tRNA ligase activity (molecular function, GO:0004822)
- IARS2 (Isoleucine--tRNA ligase, mitochondrial): enables, ISS

isopentenyl-diphosphate delta-isomerase activity (molecular function, GO:0004452)
- IDI1 (Isopentenyl-diphosphate Delta-isomerase 1): enables, ISS

kainate selective glutamate receptor activity (molecular function, GO:0015277)
- GRIA2: enables, ISS
- GRIK2: enables, ISS
- GRIK1: enables, ISS

ketoreductase activity (molecular function, GO:0045703)
- HSD17B5: enables, ISS

ketosteroid monooxygenase activity (molecular function, GO:0047086)
- HSD17B5: enables, ISS

kinetochore adaptor activity (molecular function, GO:0140483)
- NDC80: enables, ISS

kinetochore binding (molecular function, GO:0043515)
- SPDL1: enables, ISS

lactoylglutathione lyase activity (molecular function, GO:0004462)
- GLO1: enables, ISS

leukotriene-B4 20-monooxygenase activity (molecular function, GO:0050051)
- CYP4F45: enables, ISS

ligand-gated channel activity (molecular function, GO:0022834)
- BEST1: enables, ISS

ligand-gated monoatomic cation channel activity (molecular function, GO:0099094)
- GRIA2: enables, ISS

lipopolysaccharide binding (molecular function, GO:0001530)
- DEFB118: enables, ISS

lipoprotein lipase activity (molecular function, GO:0004465)
- I7GCW6: enables, ISS
- Q95KN9: enables, ISS

long-chain fatty acid-CoA ligase activity (molecular function, GO:0004467)
- ACSBG1 (Long-chain-fatty-acid--CoA ligase ACSBG1): enables, ISS

long-chain fatty aldehyde dehydrogenase (NAD+) activity (molecular function, GO:0050061)
- ALDH3A2: enables, ISS

low-density lipoprotein particle receptor binding (molecular function, GO:0050750)
- APOE: enables, ISS

lyase activity (molecular function, GO:0016829)
- PTGES2: enables, IDA PMID:23426368; enables, IDA PMID:17585783

lysophosphatidic acid binding (molecular function, GO:0035727)
- TPP1: enables, ISS

lysophosphatidic acid phosphatase activity (molecular function, GO:0052642)
- G7NXZ7: enables, ISS

mRNA 3'-UTR binding (molecular function, GO:0003730)
- DDX5: enables, ISS
- RBM4: enables, ISS

mRNA 5'-cap (guanine-N7-)-methyltransferase activity (molecular function, GO:0004482)
- RNMT: enables, ISS

mRNA binding (molecular function, GO:0003729)
- RBMX: enables, ISS
- NOVA1: enables, ISS
- RBM4: enables, ISS

mRNA cap binding (molecular function, GO:0098808)
- EIF3D: enables, ISS

magnesium ion binding (molecular function, GO:0000287)
- NUDT12: enables, ISS
- IDH2: enables, ISS
- GSS: enables, ISS
- Q9N0A5 (Sphingosine kinase 1): enables, ISS
- RAN: enables, ISS
- HPRT1: enables, ISS
- IDH3G: enables, ISS
- IDH3A: enables, ISS
- CDC123: enables, ISS
- THTPA: enables, ISS
- DYRK3: enables, ISS

magnesium ion transmembrane transporter activity (molecular function, GO:0015095)
- ZDHHC13 (Palmitoyltransferase ZDHHC13): enables, ISS
- MRS2: enables, ISS

manganese ion binding (molecular function, GO:0030145)
- MPPE1: enables, ISS
- SOD2: enables, ISS

mannose-6-phosphate isomerase activity (molecular function, GO:0004476)
- MPI: enables, ISS

mast cell secretagogue receptor activity (molecular function, GO:1990595)
- MRGPRX2: enables, ISS

medium-chain fatty acid-CoA ligase activity (molecular function, GO:0031956)
- ACSF2 (Medium-chain acyl-CoA ligase ACSF2, mitochondrial): enables, ISS

medium-chain fatty aldehyde dehydrogenase (NAD+) activity (molecular function, GO:0052814)
- ALDH3A2: enables, ISS

membrane insertase activity (molecular function, GO:0032977)
- EMC7: contributes to, ISS

metal ion binding (molecular function, GO:0046872)
- HMGCL: enables, ISS

metalloaminopeptidase activity (molecular function, GO:0070006)
- G7P639: enables, ISS

metallocarboxypeptidase activity (molecular function, GO:0004181)
- AGBL2 (Cytosolic carboxypeptidase 2): enables, ISS

metallodipeptidase activity (molecular function, GO:0070573)
- G7PZZ9: enables, ISS

metalloendopeptidase activity (molecular function, GO:0004222)
- G7NZK8: enables, ISS

methionine adenosyltransferase activity (molecular function, GO:0004478)
- MAT2A: enables, ISS

methyl-CpG binding (molecular function, GO:0008327)
- PRMT5: enables, ISS

methylenetetrahydrofolate reductase (NADPH) activity (molecular function, GO:0106313)
- MTHFR: enables, ISS

methylglyoxal synthase activity (molecular function, GO:0008929)
- TPI1: enables, ISS

methylmalonyl-CoA mutase activity (molecular function, GO:0004494)
- MMUT: enables, ISS

miRNA binding (molecular function, GO:0035198)
- RBM4: enables, ISS

microtubule binding (molecular function, GO:0008017)
- TUBGCP5: enables, ISS PMID:11694571
- CCDC181: enables, ISS
- SAXO1: enables, ISS
- G7PM54: enables, ISS
- NDC80: enables, ISS
- CEP44: enables, ISS
- CFAP100: enables, ISS
- DNAI7: enables, ISS
- SKA2: enables, ISS

microtubule motor activity (molecular function, GO:0003777)
- KIF3A: enables, ISS

microtubule plus-end binding (molecular function, GO:0051010)
- KIF2C: enables, ISS

minus-end-directed microtubule motor activity (molecular function, GO:0008569)
- KIF25: enables, IDA PMID:28263957

modified amino acid binding (molecular function, GO:0072341)
- G7PZZ9: enables, ISS

molecular adaptor activity (molecular function, GO:0060090)
- CAPN3: enables, ISS

molecular condensate scaffold activity (molecular function, GO:0140693)
- TP53: enables, ISS

molecular function inhibitor activity (molecular function, GO:0140678)
- BEX1: enables, ISS

molecular_function (molecular function, GO:0003674)
- QtsA-12155: enables, ND
- Q8HXC0: enables, ND

molybdopterin cofactor binding (molecular function, GO:0043546)
- AOX2: enables, ISS

monoacylglycerol lipase activity (molecular function, GO:0047372)
- ABHD12: enables, ISS
- ABHD2: enables, ISS
- ABHD16A: enables, ISS

monoatomic anion channel activity (molecular function, GO:0005253)
- MCOLN1: enables, ISS

monooxygenase activity (molecular function, GO:0004497)
- CYP3A8 (Cytochrome P450 3A8): enables, ISS

morphine receptor activity (molecular function, GO:0038047)
- OPRM1: enables, ISS

neuregulin receptor activity (molecular function, GO:0038131)
- RTN4R: enables, ISS

neuropeptide hormone activity (molecular function, GO:0005184)
- CCK: enables, ISS PMID:15374756

nitrite reductase activity (molecular function, GO:0098809)
- MB: enables, ISS
- SUOX (Sulfite oxidase, mitochondrial): enables, ISS

nuclear androgen receptor binding (molecular function, GO:0050681)
- DDX5: enables, ISS

nuclear receptor activity (molecular function, GO:0004879)
- AR: enables, ISS

nuclear steroid receptor activity (molecular function, GO:0003707)
- ABHD2: enables, ISS

nuclease activity (molecular function, GO:0004518)
- DDX1: enables, ISS

nucleoside diphosphate kinase activity (molecular function, GO:0004550)
- AK8: enables, ISS
- AK7: enables, ISS

nucleosome binding (molecular function, GO:0031491)
- SIRT6: enables, ISS

outward rectifier potassium channel activity (molecular function, GO:0015271)
- G7NTZ8: enables, ISS

oxidoreductase activity, acting on NAD(P)H, quinone or similar compound as acceptor (molecular function, GO:0016655)
- HSD17B5: enables, ISS

oxidoreductase activity, acting on paired donors, with incorporation or reduction of molecular oxygen, reduced flavin or flavoprotein as one donor, and incorporation of one atom of oxygen (molecular function, GO:0016712)
- CYP1A1: enables, ISS
- CYP2E1: enables, ISS
- CYP1A2: enables, ISS

oxidoreductase activity, acting on single donors with incorporation of molecular oxygen, incorporation of two atoms of oxygen (molecular function, GO:0016702)
- BCO2: enables, ISS

oxidoreductase activity, acting on the CH-OH group of donors, NAD or NADP as acceptor (molecular function, GO:0016616)
- HPGD: enables, ISS

oxoglutarate dehydrogenase (succinyl-transferring) activity (molecular function, GO:0004591)
- OGDH: enables, ISS

oxygen carrier activity (molecular function, GO:0005344)
- MB: enables, ISS

oxysterol binding (molecular function, GO:0008142)
- Tmem97: enables, ISS

p53 binding (molecular function, GO:0002039)
- DAZAP2: enables, ISS
- MUL1: enables, ISS
- PSME3: enables, ISS

palmitoyl-(protein) hydrolase activity (molecular function, GO:0008474)
- PPT1: enables, ISS

palmitoyltransferase activity (molecular function, GO:0016409)
- ZDHHC13: enables, ISS
- ZDHHC16: enables, ISS

pattern recognition receptor activity (molecular function, GO:0038187)
- TRIM5: enables, ISS

peptidase activity (molecular function, GO:0008233)
- TPP1: enables, ISS PMID:14609438
- CAPN1: enables, ISS
- PREPL: enables, ISS
- CAPN3: enables, ISS

peptidase inhibitor activity (molecular function, GO:0030414)
- DEFB126: enables, NAS PMID:10491631

peptide antigen binding (molecular function, GO:0042605)
- DHCR24: enables, ISS
- Mafa-DRB: enables, ISS
- mafa-DRB: enables, ISS

peptide binding (molecular function, GO:0042277)
- G7NZK8: enables, ISS

peptide hormone receptor binding (molecular function, GO:0051428)
- PTH: enables, ISS

peptidoglycan glycosyltransferase activity (molecular function, GO:0008955)
- Q9N011: enables, ISS

peptidyl-prolyl cis-trans isomerase activity (molecular function, GO:0003755)
- PIN1: enables, ISS

peroxidase activity (molecular function, GO:0004601)
- MB: enables, ISS

phenylpyruvate tautomerase activity (molecular function, GO:0050178)
- MIF: enables, ISS

phosphatase activator activity (molecular function, GO:0019211)
- G7PGY1: enables, ISS

phosphatase activity (molecular function, GO:0016791)
- G7NXZ7: enables, ISS

phosphatidylcholine binding (molecular function, GO:0031210)
- G7NWZ1: enables, ISS

phosphatidylinositol binding (molecular function, GO:0035091)
- SNX1: enables, ISS

phosphatidylinositol bisphosphate binding (molecular function, GO:1902936)
- LAPTM4B: enables, ISS

phosphatidylinositol phospholipase C activity (molecular function, GO:0120548)
- PLCD4: enables, ISS

phosphatidylinositol-3,4,5-trisphosphate 3-phosphatase activity (molecular function, GO:0016314)
- TPTE2 (Phosphatidylinositol 3,4,5-trisphosphate 3-phosphatase TPTE2): enables, ISS

phosphatidylinositol-3,4-bisphosphate 4-phosphatase activity (molecular function, GO:0016316)
- INPP4B: enables, ISS

phosphatidylinositol-3,5-bisphosphate binding (molecular function, GO:0080025)
- CLVS2: enables, ISS

phosphatidylinositol-4,5-bisphosphate 4-phosphatase activity (molecular function, GO:0034597)
- PIP4P1: enables, ISS

phosphatidylinositol-4,5-bisphosphate phospholipase C activity (molecular function, GO:0004435)
- PLCD4: enables, ISS
- PLCZ1: enables, ISS

phosphatidylserine binding (molecular function, GO:0001786)
- G7NWZ1: enables, ISS

phosphatidylserine lysophospholipase A1 activity (molecular function, GO:0120560)
- ABHD12: enables, ISS

phosphoglucomutase activity (molecular function, GO:0004614)
- PGM1 (Phosphoglucomutase-1): enables, ISS

phosphoglycerate kinase activity (molecular function, GO:0004618)
- PGK2 (Phosphoglycerate kinase 2): enables, ISS
- PGK1 (Phosphoglycerate kinase 1): enables, ISS

phospholipid scramblase activity (molecular function, GO:0017128)
- SERINC5: enables, ISS

phosphopyruvate hydratase activity (molecular function, GO:0004634)
- ENO1: enables, ISS

phosphotransferase activity, alcohol group as acceptor (molecular function, GO:0016773)
- POMK: enables, ISS

phosphotransferase activity, for other substituted phosphate groups (molecular function, GO:0016780)
- FKTN: enables, ISS

phosphotyrosine residue binding (molecular function, GO:0001784)
- BCAR3: enables, ISS

poly(A) RNA polymerase activity (molecular function, GO:1990817)
- TENT5C: enables, ISS

poly(A) binding (molecular function, GO:0008143)
- ZC3H14: enables, ISS
- DDX1: enables, ISS

poly-ADP-D-ribose binding (molecular function, GO:0072572)
- RNF146: enables, ISS

porphobilinogen synthase activity (molecular function, GO:0004655)
- ALAD: enables, ISS

potassium channel activity (molecular function, GO:0005267)
- KCNU1: enables, ISS
- MCOLN1: enables, ISS

potassium channel regulator activity (molecular function, GO:0015459)
- KCNIP4: enables, ISS

potassium ion leak channel activity (molecular function, GO:0022841)
- G7NTZ8: enables, ISS

pre-mRNA binding (molecular function, GO:0036002)
- RBM22: enables, ISS
- ZC3H14: enables, ISS
- RBM4: enables, ISS

pre-mRNA intronic binding (molecular function, GO:0097157)
- RBM4: enables, ISS

pre-mRNA intronic pyrimidine-rich binding (molecular function, GO:0097158)
- RBM4: enables, ISS

prenylcysteine oxidase activity (molecular function, GO:0001735)
- PCYOX1: enables, ISS

promoter-specific chromatin binding (molecular function, GO:1990841)
- DDX5: enables, ISS
- EZH2: enables, ISS
- GTF2B: enables, ISS
- TP53: enables, ISS

prostaglandin E receptor activity (molecular function, GO:0004957)
- HPGD: enables, ISS
- Q95J39: enables, ISS

prostaglandin E2 9-reductase activity (molecular function, GO:0050221)
- CBR1: enables, ISS

prostaglandin transmembrane transporter activity (molecular function, GO:0015132)
- SLC22A6: enables, ISS

prostaglandin-D synthase activity (molecular function, GO:0004667)
- Q4R5N0: enables, ISS

prostaglandin-E synthase activity (molecular function, GO:0050220)
- PTGES: enables, ISS
- PTGES2: enables, IDA PMID:11866447; enables, EXP PMID:23426368
- PTGES3 (Prostaglandin E synthase 3): enables, ISS

proteasome-activating activity (molecular function, GO:0036402)
- PSMC2: enables, ISS

protein binding (molecular function, GO:0005515)
- PEX6: enables, ISS
- ERCC3: enables, ISS
- FBXO27 (F-box only protein 27): enables, ISS
- CD3G: enables, ISS
- TBL1X: enables, ISS
- PEX10: enables, ISS
- PEX26: enables, ISS

protein carboxyl O-methyltransferase activity (molecular function, GO:0051998)
- DCPH1: enables, ISS

protein dimerization activity (molecular function, GO:0046983)
- HSP90AB1: enables, ISS
- NARS1: enables, ISS

protein folding chaperone (molecular function, GO:0044183)
- RIC8A: enables, ISS
- CCDC47: enables, ISS
- CDC123: enables, ISS

protein heterodimerization activity (molecular function, GO:0046982)
- Q4R658: enables, ISS
- PAFAH1B1: enables, ISS
- APOA2: enables, ISS

protein homodimerization activity (molecular function, GO:0042803)
- MMUT: enables, ISS
- PRPS1: enables, ISS
- THAP1: enables, ISS
- FCER1G: enables, ISS
- ACTN1: enables, ISS
- MGAT4A: enables, ISS
- Q4R461: enables, ISS
- Q4R3H3: enables, ISS
- GSS: enables, ISS
- NRBP1: enables, ISS
- Q4R5H4: enables, ISS
- MDH2: enables, ISS
- CBS: enables, ISS
- APOA1: enables, ISS
- AOX2: enables, ISS
- TPI1: enables, ISS
- SYNDIG1: enables, ISS
- SIRT6: enables, ISS
- TMEM266: enables, ISS
- FOXP3: enables, ISS
- CRYAB: enables, ISS
- TBC1D22A: enables, ISS
- PRPS2: enables, ISS
- RNF40: enables, ISS

protein kinase C binding (molecular function, GO:0005080)
- GNB2L1: enables, ISS

protein kinase activator activity (molecular function, GO:0030295)
- MT3: enables, ISS
- STRADA: enables, ISS

protein kinase activity (molecular function, GO:0004672)
- NRBP1: NOT enables, ISS
- G7P9Z4: enables, ISS (part of necroptotic signaling pathway)
- DYRK3: enables, ISS

protein kinase binding (molecular function, GO:0019901)
- Q4R993: enables, ISS
- CDK5RAP2: enables, ISS

protein kinase inhibitor activity (molecular function, GO:0004860)
- GSKIP: enables, ISS
- YWHAB: enables, ISS

protein lysine deacetylase activity (molecular function, GO:0033558)
- SIRT2: enables, ISS

protein phosphatase 2B binding (molecular function, GO:0030346)
- SOD1: enables, ISS

protein phosphatase regulator activity (molecular function, GO:0019888)
- PPP2R2A: enables, ISS

protein sequestering activity (molecular function, GO:0140311)
- CD59: enables, ISS

protein serine kinase activity (molecular function, GO:0106310)
- NEK11: enables, ISS
- EIF2AK1: enables, ISS
- PGK1: enables, ISS
- TTK (Dual specificity protein kinase TTK): enables, ISS
- DYRK3: enables, ISS

protein serine/threonine kinase activity (molecular function, GO:0004674)
- NEK11: enables, ISS
- G7P9Z4: enables, ISS
- FOXP3: enables, IDA (has input UniProtKB:Q9C0C7; positively regulates mitophagy) PMID:30217973
- A0A2K5VFW3: NOT enables, IDA PMID:18508765
- DYRK3: enables, ISS
- A0A2K5VFY2: enables, IDA PMID:18508765

protein serine/threonine kinase binding (molecular function, GO:0120283)
- DAZAP2: enables, ISS

protein serine/threonine phosphatase activity (molecular function, GO:0004722)
- PPM1G (Protein phosphatase 1G): enables, ISS

protein tyrosine kinase activity (molecular function, GO:0004713)
- TTK: enables, ISS
- DYRK3: enables, ISS
- HCK: enables, ISS

protein tyrosine kinase inhibitor activity (molecular function, GO:0030292)
- GNB2L1: enables, ISS

protein tyrosine phosphatase activity (molecular function, GO:0004725)
- PTP4A1 (Protein tyrosine phosphatase type IVA 1): enables, ISS

protein-L-isoaspartate (D-aspartate) O-methyltransferase activity (molecular function, GO:0004719)
- PCMT1 (Protein-L-isoaspartate(D-aspartate) O-methyltransferase): enables, ISS

protein-arginine N-methyltransferase activity (molecular function, GO:0016274)
- PRMT5: enables, ISS

protein-arginine omega-N symmetric methyltransferase activity (molecular function, GO:0035243)
- PRMT5: enables, ISS

protein-containing complex binding (molecular function, GO:0044877)
- PEX6: enables, ISS
- G7PM54: enables, ISS
- MLC1: enables, ISS
- PEX26: enables, ISS

protein-cysteine S-palmitoyltransferase activity (molecular function, GO:0019706)
- ZDHHC13: enables, ISS
- GLUL: enables, ISS
- ZDHHC16: enables, ISS

protein-folding chaperone binding (molecular function, GO:0051087)
- SOD1: enables, ISS
- TSACC (TSSK6-activating co-chaperone protein): enables, ISS

protein-glutamate O-methyltransferase activity (molecular function, GO:0008983)
- DCPH1: enables, ISS

protein-glycine ligase activity (molecular function, GO:0070735)
- TTLL10: enables, ISS

protein-glycine ligase activity, elongating (molecular function, GO:0070737)
- TTLL10: enables, ISS

protein-lysine-acetyltransferase activity (molecular function, GO:0061733)
- GTF2B: enables, ISS
- KAT6B: enables, ISS

protein-macromolecule adaptor activity (molecular function, GO:0030674)
- CD3E: enables, ISS
- STRIP1: enables, ISS

protein-membrane adaptor activity (molecular function, GO:0043495)
- PEX26: enables, ISS

protein-tyrosine sulfotransferase activity (molecular function, GO:0008476)
- TPST2: enables, ISS

proton-transporting ATP synthase activity, rotational mechanism (molecular function, GO:0046933)
- Q4R5Q2 (ATP synthase subunit b): contributes to, ISS (part of proton-transporting ATP synthase complex)

protoporphyrinogen oxidase activity, oxygen as acceptor (molecular function, GO:0004729)
- PPOX: enables, ISS

pyridoxal phosphate binding (molecular function, GO:0030170)
- CBS: enables, ISS
- CTH: enables, ISS

pyrroline-5-carboxylate reductase activity (molecular function, GO:0004735)
- PYCR3: enables, ISS
- PYCR2: enables, ISS

pyruvate dehydrogenase (acetyl-transferring) activity (molecular function, GO:0004739)
- PDHA1: enables, ISS; contributes to, ISS

quinol-cytochrome-c reductase activity (molecular function, GO:0008121)
- UQCRH (Cytochrome b-c1 complex subunit 6, mitochondrial): enables, ISS

rRNA (adenine-N6,N6-)-dimethyltransferase activity (molecular function, GO:0000179)
- TFB1M: enables, ISS

rRNA binding (molecular function, GO:0019843)
- FASTKD5: enables, ISS
- DDX28: enables, ISS

racemase and epimerase activity, acting on carbohydrates and derivatives (molecular function, GO:0016857)
- GPI: enables, ISS

receptor antagonist activity (molecular function, GO:0048019)
- ASIP: enables, ISS

receptor ligand activity (molecular function, GO:0048018)
- TAFA4: enables, ISS

receptor ligand inhibitor activity (molecular function, GO:0141069)
- HSP90AB1: enables, ISS

receptor tyrosine kinase binding (molecular function, GO:0030971)
- GNB2L1: enables, ISS

retinal dehydrogenase (NAD+) activity (molecular function, GO:0001758)
- ALDH1A1: enables, IDA PMID:12576512
- HSD17B5: enables, ISS

ribonuclease P activity (molecular function, GO:0004526)
- PRORP: enables, ISS

ribonucleoprotein complex binding (molecular function, GO:0043021)
- DDX5: enables, ISS

ribonucleoside-diphosphate reductase activity, thioredoxin disulfide as acceptor (molecular function, GO:0004748)
- RRM2: enables, ISS

ribose phosphate diphosphokinase activity (molecular function, GO:0004749)
- PRPS1: enables, ISS
- PRPS2: enables, ISS

ribosomal large subunit binding (molecular function, GO:0043023)
- ZNF574: enables, ISS

ribosomal small subunit binding (molecular function, GO:0043024)
- USP16: enables, ISS

ribosome binding (molecular function, GO:0043022)
- CCDC47: enables, ISS

secondary active transmembrane transporter activity (molecular function, GO:0015291)
- SLC22A6: enables, IDA PMID:15846473

selenocysteine-tRNA ligase activity (molecular function, GO:0098619)
- SARS1: enables, ISS

sequence-specific DNA binding (molecular function, GO:0043565)
- THAP1: enables, ISS
- MAFB: enables, ISS
- SOX14: enables, ISS
- FOXP3: enables, ISS

sequence-specific mRNA binding (molecular function, GO:1990825)
- NOVA1: enables, ISS

serine C-palmitoyltransferase activity (molecular function, GO:0004758)
- SPTLC1: enables, ISS

serine-tRNA ligase activity (molecular function, GO:0004828)
- SARS1: enables, ISS

serine-type endopeptidase activity (molecular function, GO:0004252)
- CELA1 (Chymotrypsin-like elastase family member 1): enables, ISS
- C1R: enables, ISS

serine-type peptidase activity (molecular function, GO:0008236)
- TPP1: enables, ISS PMID:14609438

signaling adaptor activity (molecular function, GO:0035591)
- DAB1 (Disabled homolog 1): enables, ISS

signaling receptor activity (molecular function, GO:0038023)
- RTN4R: enables, ISS

signaling receptor binding (molecular function, GO:0005102)
- Q4R461: enables, ISS

single-stranded DNA 3'-5' DNA exonuclease activity (molecular function, GO:0008310)
- MEIOB: enables, ISS

single-stranded DNA binding (molecular function, GO:0003697)
- WDR48: enables, ISS
- MEIOB: enables, ISS

single-stranded RNA binding (molecular function, GO:0003727)
- HNRNPF: enables, ISS

single-stranded telomeric DNA binding (molecular function, GO:0043047)
- STN1: enables, ISS
- POT1: enables, ISS

small GTPase binding (molecular function, GO:0031267)
- RAB8A: enables, ISS

small RNA 2'-O-ribose methyltransferase activity (molecular function, GO:0090486)
- HENMT1: enables, ISS

sodium channel activity (molecular function, GO:0005272)
- MCOLN1: enables, ISS

sodium channel regulator activity (molecular function, GO:0017080)
- SCN3B (Sodium channel regulatory subunit beta-3): enables, ISS

sodium ion binding (molecular function, GO:0031402)
- CAPN3: enables, ISS

sodium:proton antiporter activity (molecular function, GO:0015385)
- SLC9A8: enables, ISS

solute:inorganic anion antiporter activity (molecular function, GO:0005452)
- SLC22A6: enables, ISS
- SLC25A30: enables, ISS

Organism: Macaca fascicularis
